Organism: Saccharomyces cerevisiae S288C
Source: Gene Ontology annotations
Aspect: biological process
Evidence codes: IBA biological aspect of ancestor; IDA direct assay; IEA electronic annotation; IGI genetic interaction; IMP mutant phenotype; IPI physical interaction; RCA reviewed computational analysis

Genes annotated directly (7):
- PDR16 (phosphatidylinositol transporter): involved in, IGI with PDR17 PMID:9890948; IEA
- ERG7 (lanosterol synthase ERG7): involved in, RCA
- NSG1 (Nsg1p): involved in, IMP PMID:16270032; IPI with HMG2 PMID:16270032; IBA
- MVD1 (diphosphomevalonate decarboxylase MVD1): involved in, IMP PMID:9244250
- CYB5 (Cyb5p): involved in, IDA PMID:10622712; IBA
- PDR17 (phosphatidylinositol transporter): involved in, IDA PMID:36482167; IEA
- NSG2 (Nsg2p): involved in, IGI with NSG1 PMID:16270032; IBA

Genes annotated directly: involved in, IEA (8):
- ERG4 (delta(24(24(1)))-sterol reductase)
- ERG24 (delta(14)-sterol reductase)
- ERG1 (squalene monooxygenase)
- ERG5
- ERG25 (methylsterol monooxygenase)
- ERG3
- ERG2
- ERG6

Further genes annotated to more specific terms (18):
- AIM33 (cytochrome-b5 reductase)
- ERG10 (acetyl-CoA C-acetyltransferase)
- ERG11
- ERG12 (mevalonate kinase)
- ERG13 (hydroxymethylglutaryl-CoA synthase)
- ERG20 (bifunctional (2E,6E)-farnesyl diphosphate synthase/dimethylallyltranstransferase)
- ERG26 (sterol-4-alpha-carboxylate 3-dehydrogenase (decarboxylating))
- ERG27 (3-keto-steroid reductase)
- ERG28 (Erg28p)
- ERG29 (Erg29p)
- ERG8 (phosphomevalonate kinase)
- ERG9 (bifunctional farnesyl-diphosphate farnesyltransferase/squalene synthase)
- HMG1 (hydroxymethylglutaryl-CoA reductase (NADPH) HMG1)
- HMG2 (hydroxymethylglutaryl-CoA reductase (NADPH) HMG2)
- IDI1 (isopentenyl-diphosphate delta-isomerase IDI1)
- MCR1 (cytochrome-b5 reductase)
- NCP1 (NADPH--hemoprotein reductase)
- PGA3 (cytochrome-b5 reductase)

GO term: sterol biosynthetic process
The chemical reactions and pathways resulting in the formation of sterols, steroids with one or more hydroxyl groups and a hydrocarbon side-chain in the molecule.
Identifier: GO:0016126
Synonyms: sterol anabolism; sterol biosynthesis; sterol formation; sterol synthesis
Parent terms: is a steroid biosynthetic process; is a sterol metabolic process
Child terms with annotated genes: ergosterol biosynthetic process (28); zymosterol biosynthetic process (5)
